# chloride:monoatomic cation symporter activity

Organism: Candida albicans SC5314
Source: Gene Ontology annotations
Aspect: molecular function
Evidence codes: IEA electronic annotation

Enables the transfer of a solute or solutes from one side of a membrane to the other according to the reaction: cation(out) + Cl-(out) = cation(in) + Cl-(in).

Genes annotated directly (1):
- CAALFM_C306710WA (uncharacterized protein): enables, IEA

Identifier: GO:0015377
Parent terms: is a chloride transmembrane transporter activity; is a monoatomic anion:monoatomic cation symporter activity
Child terms with annotated genes: potassium:chloride symporter activity (1)
